Organism: Macaca mulatta
Source: Gene Ontology annotations
Aspect: biological process
Evidence codes: IEA electronic annotation

Genes annotated directly (3):
- CDAN1 (codanin 1): involved in, IEA
- CDKN1A (cyclin dependent kinase inhibitor 1A): involved in, IEA
- HNRNPA1 (heterogeneous nuclear ribonucleoprotein A1): involved in, IEA

Further genes annotated to more specific terms (72):
FAM53C, RANBP2, KPNA1, PHB2, NUP133, TNPO3, NUP107, BCL3, TPR, IPO7, NUP188, IPO11, TRAF3IP2, NUTF2, KPNA6, FAM53A, PTTG1IP, NUP214, MMP12, NUP98, APPL1, STAT3, APPL2, KPNB1, HEATR3,
KPNA7, IPO4, KPNA2, NOTCH1, IPO9, ELAVL1, IPO5, NUP62, NUP153, ATF2, TNPO1, GPN3, POM121C, KPNA5, KPNA4, SQSTM1, SEC13, IMP3, IL33, NUP50, TMCO6, IPO13, NUP35, RAN, NUP160,
RANBP6, NUP93, KPNA3, E2F3, NUP155, NUP88, GPN1, FAM53B, TERT, HIKESHI, RPAIN, EIF4ENIF1, NUP85, TNPO2, NPAP1, IPO8, SNUPN, SIRT6, STK3, NPM1, PRICKLE1, STK4

GO term: import into nucleus
The directed movement of substances into the nucleus.
Identifier: GO:0051170
Synonyms: nuclear import; nuclear translocation
Parent terms: is a nucleocytoplasmic transport
Child terms with annotated genes: RNA import into nucleus (4); protein import into nucleus (72)
